# Perinatal necrotizing enterocolitis

Organism: Homo sapiens
Source: miEAA, MNDR precursor

microRNAs (1):
- hsa-let-7i
